GO term: 5-amino-6-(5-phosphoribosylamino)uracil reductase activity
Species: Candida tropicalis MYA-3404
Database: Gene Ontology annotations
Description: Catalysis of the reaction: 5-amino-6-(5-phosphoribitylamino)uracil + NADP+ = 5-amino-6-(5-phosphoribosylamino)uracil + H+ + NADPH.
Identifier: GO:0008703
Synonyms: 5-amino-6-(5'-phosphoribosylamino)uracil reductase activity
Parent terms: is a oxidoreductase activity, acting on the CH-OH group of donors, NAD or NADP as acceptor
Aspect: molecular function
Evidence codes: IEA electronic annotation

Genes annotated directly (1):
- CTRG_03565 (2,5-diamino-6-(ribosylamino)-4(3H)-pyrimidinone 5'-phosphate reductase): enables, IEA
